Kinase: CDK3 (cyclin dependent kinase 3)
Organism: Homo sapiens
Source: KEA3, STRING.bind library
Content: physical partners from STRING

Interacting proteins (141):
A1BG-AS1, AARS1, AARS2, ANAPC1, ANAPC10, ANAPC11, ATM, AURKA, AURKB, AURKC, BCCIP, BUB1, BUB1B, BUB3, CACUL1, CCNA1, CCNA2, CCNB1, CCNB2, CCNB3, CCNC, CCND1, CCND2, CCND3, CCNE1,
CCNE2, CCNH, CCNK, CCNL1, CCNL2, CCNQ, CCNT1, CCNT2, CCNY, CCP110, CDC16, CDC20, CDC20B, CDC23, CDC27, CDC45, CDC6, CDC7, CDK1, CDK12, CDK13, CDK14, CDK2, CDK4, CDK5,
CDK6, CDK7, CDK9, CDKN1A, CDKN1B, CDKN1C, CDKN2D, CEP97, CKAP5, CKS1B, CKS2, CLIP4, CLSPN, CNPPD1, CNTRL, CUL1, CUL3, DBF4, DBF4B, DYNC1H1, E2F1, E2F2, E2F3, E2F4, E2F5,
E2F6, EEF1A2, FZR1, GIPC1, GIPC2, GIPC3, HSP90AA1, HSP90AB1, IFT25, KIF24, KIF2A, KIF2C, LONRF2, MAD2L1, MCM10, MCM2, MCM3, MCM4, MCM5, MCM6, MCM7, MCM8, MCM9, MCMDC2, MRE11,
NFATC4, ORC1, ORC2, ORC5, ORC6, PIDD1, PLK1, PLK2, PLK3, PLK4, PRKAA1, PRKAA2, PRMT5, PSMC4, PSMD6, RAB3IL1, RAB3IP, RB1, RBL1, RBL2, RPA1, RPA2, RPA3, RPA4, SFI1,
SKP1, SKP2, SPDYA, STIP1, STK3, STK4, STN1, TEN1-CDK3, TONSL, TRAP1, UBE2D1, UBE2D2, UBE2D3, UBE2D4, UBE2T, WDR38
